microRNA: gga-miR-6554-5p
Species: Gallus gallus
Database: miRDB v6.0
Method: targets predicted by MirTarget, scored from 50 to 100; a score above 80 is most likely real

Predicted targets, score 80 to 90 (301):
ABCG1, ADCK2, ADGRB1, AGGF1, AGMO, AK2, AOAH, ARFGEF2, ARHGAP6, ARHGEF26, ARIH1, ARL4A, ARRDC3, ARSI, ATXN10, AUH, BCL6, BICD2, BIN1, BMP3, BNC2, BNIP2, C5, CACNA1E, CCDC170,
CCDC80, CCNK, CCSER2, CD200R1B, CDYL2, CHST13, CLIP4, CNOT6L, CNTN1, COL4A4, COX18, CPA6, CPNE4, CRLF2, CRTC1, CSNK1A1, CSTF3, CTDSPL, CTHRC1, CYBC1, CYTH3, DAB1, DAW1, DCAF1, DEPDC1B,
DIAPH3, DLG2, DOK7, DOLK, DPH6, DPP6, DRCC1, DTD1, DUSP27, EGFR, ELFN1, ENPP1, ENTPD3, EOGT, ERAP1, ESRP2, ETV1, FAM114A1, FAM117B, FAM222B, FAM81A, FAXC, FBLN7, FBXL7, FBXO30,
FBXO8, FN3K, FRMPD4, FRYL, FSBP, FSD2, GABPB1, GABRA1, GAK, GALK2, GATA4, GDAP1, GEMIN2, GOLM1, GPNMB, GPR12, GPR141, GPR171, GPRC5A, GRIN1, GTF2A2, GTF2H5, HDGFRP3, HECA, HECTD1,
HIVEP3, HNMT, IGF2BP2, IGSF6, IMPG1, INO80D, INPP4A, INSYN2B, INTS6L, IQGAP2, IQSEC1, IRF4, ITIH5, ITPR2, ITPR3, JAKMIP2, KCNB2, KCNK9, KCTD12, KDM4B, KDM7A, KIAA1549L, KIF1B, KLF7, KLHL29,
LACC1, LACTB, LAP3, LARP1, LATS1, LGALS1B, LHX9, LIMA1, LOC100858664, LOC100859549, LOC121106434, LOC768416, LRP12, LRRC28, LYG3, LZIC, MALSU1, MANSC4, MAP3K5, MAPK14, MASP2, MBD3, MBIP, MBL2, MBNL2,
MBTD1, MCU, MEIS1, MFSD2B, MIER3, MLLT3, MMP16, MTM1, MTMR6, MTPAP, NAPEPLD, NCEH1, NDRG1, NDST3, NDUFS4, NEXMIF, NF1, NFX1, NKAIN4, NKRF, NOC4L, NOP58, NPEPPS, NPVF, NTNG1,
NWD2, NXNL2, PAK3, PANK3, PAPOLB, PARD3B, PARK7, PCDH17, PCDH7, PCDH9, PCNX1, PDE5A, PDE8B, PDGFD, PHACTR2, PIAS2, PITPNM3, PLEKHA3, PLN, PNPLA2, POU6F2, PPIP5K2, PPM1K, PPP2R5E, PRDM15,
PRKAA2, PRKX, PRR14L, PRRG4, PTPRO, PUDP, PXDC1, RAB18, RAB3B, RABGAP1L, RAD23B, RAD51B, RALYL, RBFOX1, RBM24, RBM48, RCAN3, RDX, RECK, REXO2, RFWD2, RGS20, RICTOR, RIOK3, RNF130,
RRM2B, RSPH14, RXFP1, SBNO1, SCN1A, SDC2, SDR42E2, SERAC1, SERPINB2, SERTAD2, SETBP1, SEZ6L, SHANK2, SHISA9, SHOC2, SIAH1, SKAP2, SLC36A4, SLC8A3, SMAD7, SMG1, SNAP23, SPATA6, SPG20, SRBD1,
SSBP2, SSR1, STON2, STRN3, SULF1, SVOPL, SYNM, TAFA1, TAPT1, TBC1D23, TBCEL, TENT5A, TENT5C, TFCP2L1, TFDP2, TLCD4, TMCO4, TMEM161B, TMEM169, TMEM59, TMOD1, TMPRSS2, TMX3, TOE1, TOMM70,
TPM1, TRA2A, TRIM36, TRPC6, TTC39C, TUBGCP3, U2SURP, UBR3, UQCRFS1, VPS13A, VTCN1L, VWA5A1, WDPCP, WDR20, WDR70, XKR4, YAF2, ZBTB20, ZDHHC2, ZFAND4, ZFHX4, ZFPM2, ZNF106, ZNF236, ZNF516,
ZNF706

Predicted targets, score 90 to 100 (212):
AADAT, ABHD17B, ABHD3, ADAMTS18, ADAMTS20, AGPAT3, AIMP2, AKT3, ANAPC10, ANXA5, ARHGAP24, ARHGEF3, ASF1A, ASH1L, ATCAY, ATP2B4, ATXN2, AvBD9, AXIN2, BBX, BCL11A, BEND6, BOLL, BRWD3, C1QTNF7,
C2orf69, C5orf24, C8orf34, CA4, CACNA2D1, CADM2, CALCA, CALHM4, CBFB, CCDC42, CCSER1, CDK6, CELF4, CNOT8, COL19A1, COMMD10, COX20, CPSF6, CREBBP, CREBRF, CRISPLD1, CRLS1, DAP, DCDC2, DDX3X,
DGKE, DOCK5, DOK6, ECM2, EGF, EIF4G3, ELL, EMB, EMX2, EPHA6, ERICH6B, ESRP1, EXT1, F2, FAM105A, FAM155A, FAM168B, FBN3, FHDC1, FIGN, FLRT2, GATM, GCLC, GEMIN8, GLIS3,
GNAQ, GNAT2, GOLPH3, GPR6, GRID1, GRIK3, GRIN2A, GRM5, GSK3A, HECW1, HECW2, HHIP, HNRNPH1, HOMER1, IKZF2, IL1RAPL1, INPP5B, ISL2, ITGA2, ITGBL1, KCNT2, KCTD18, KDM1B, KMT5B, KPNB1,
KRAS, KSR1, KY, LAMP2, LARP1B, LCA5L, LGR4, LNPEP, LOC101748538, LOC121106449, LOC417372, LOC422051, LPP, LRRTM1, MACO1, MANEA, MAPK4, MEGF11, MIDEAS, MLXIP, MOB2, MORN2, MSI2, MTDH, MXI1,
MYCT1, MYEF2, MYT1, N4BP2, NCAM1, NEURL1, NR2C2, NRXN1, NTRK2, NUTF2, OSBPL2, OVAL, PALM2AKAP2, PAPLN, PATZ1, PBK, PCGF3, PCSK5, PDGFRL, PFN2, PHF3, PHLDB1, PITX2, PKD1, POU2F1,
PPP4R1, PPWD1, PROZ, PRSS12, PWP2, QRSL1, RAB3IP, RAB40B, RASGRP1, RBM33, RFNG, RFX7, RORA, SCAI, SEC22C, SFT2D3, SIM1, SIM2, SKIDA1, SLC35G1, SLC6A19, SLC6A2, SLITRK4, SLITRK6, SLTM,
SMOX, SNCA, SNTG1, SPATA22, SPOCK3, SSFA2, STAG1, STK38, SV2C, SVIL, SVIP, TAF4, THRB, TJP1, TMEM163, TMEM200A, TMEM251, TMEM26, TMEM47, TOR3A, TOX3, TPGS1, TSR3, TXLNG, UBN2,
UPK1B, USP46, VEZF1, XKR6, ZBTB2, ZC3H14, ZCCHC6, ZDHHC21, ZFR2, ZNF385D, ZNF503, ZNF654

Transcript models since retired from RefSeq, score 80 or more (428):
XM_015287107, XM_015274436, XM_015283221, XM_015296173, XM_004938336, XM_015289500, XM_015287974, XM_015285054, XM_015298043, XM_004937339, XM_015288794, XM_015278033, XM_004937723, XM_015295758, XM_424842, XM_015284303, XM_015289803, XM_001233229, XM_015296644, XM_015274411, XM_015298034, XM_015291435, XM_015288086, XM_004941237, XM_015288805,
XM_015282979, XM_015284688, XM_015273863, XM_004948453, XM_015279023, XM_004938480, XM_015279794, XM_004939768, XM_015285501, XM_015293723, XM_004937722, XM_004949222, XM_015301299, XM_015283984, XM_417378, XM_015294299, XM_004939433, XM_015293256, XM_015292238, XM_015274440, XM_015282958, XM_015278019, XM_015284806, XM_015296177, XM_015289489,
XM_015296647, XM_015275926, XM_015296178, XM_015275434, XM_015297371, XM_015280589, XM_015294372, XM_015302343, XM_015282508, XM_015297322, XM_015278325, XM_416948, XM_015290932, XM_015292235, XM_015293465, XM_004935790, XM_015276134, XM_015289832, XM_015280175, XM_015282797, XM_015287081, XM_015297649, XM_015290629, XM_015276316, XM_015285680,
XM_015287082, XM_015292241, XM_004939730, XM_004942276, XM_015281452, XM_015288597, XM_015284853, XM_015297657, XM_015274443, XM_015276130, XM_015292240, XM_015284850, XM_015276489, XM_420631, XM_015285653, XM_004939917, XM_015288799, XM_015280165, XM_015288084, XM_015282800, XM_015283228, XM_015293909, XM_004935581, XM_015287083, XM_015297617,
XM_015275929, XM_004947485, XM_004939737, XM_015278022, XM_429188, XM_015278663, XM_419890, XM_015283225, XM_015277237, XM_015279796, XM_015290934, XM_015300179, XM_015276619, XM_004937731, XM_015300056, XM_015286885, XM_015280154, XM_015284891, XM_015277561, XM_015283226, XM_015280621, XM_004937725, XM_015279348, XM_015293257, XM_015282219,
XM_015290933, XM_015293738, XM_015291438, XM_015278888, XM_015295366, XM_015287468, XM_015299835, XM_004940450, XM_015280182, XM_015295887, XM_004949600, XM_015282801, XM_004940455, XM_015291223, XM_015290300, XM_015281617, XM_015287892, XM_416756, XM_015296374, XM_015291975, XM_015284293, XM_015293637, XM_015276490, XM_015296183, XM_015290479,
XM_015276826, XM_015285306, XM_015277773, XM_015284736, XM_015294589, XM_015290919, XM_015281323, XM_015288652, XM_015297646, XM_015280105, XM_015285500, XM_015296168, XM_015280831, XM_015289573, XM_015293258, XM_004941735, XM_015284851, XM_015284515, XM_015293726, XM_015296185, XM_004948252, XM_015280252, XM_015289818, XM_015286883, XM_015282803,
XM_015284514, XM_015282745, XM_015280167, XM_015274392, XM_015273372, XM_015288087, XM_015282804, XM_418870, XM_015296172, XM_015297663, XM_015289814, XM_015280169, XM_015276360, XM_015296375, XM_015276129, XM_015284848, XM_015285055, XM_015285053, XM_015289804, XM_004945338, XM_015293725, XM_015289812, XM_015274425, XM_015278887, XM_015278023,
XM_015278874, XM_015280485, XM_015286823, XM_015274407, XM_015283951, XM_015286887, XM_015280157, XM_015287969, XM_015288228, XM_015294593, XM_015283516, XM_015279846, XM_015279789, XM_015280833, XM_015301285, XM_015283224, XM_015277954, XM_015275435, XM_015278649, XM_015284689, XM_015300184, XM_015280152, XM_015298035, XM_015273871, XM_015300112,
XM_015276240, XM_004935276, XM_004941111, NM_001031355, XM_015285681, XM_004941238, XM_015290931, XM_015278045, XM_015278979, XM_015282802, XM_015282903, XM_004941112, XM_015280830, XM_418493, XM_015291907, XM_015296819, XM_015296083, XM_015274396, XM_015275891, XM_015278910, XM_015284690, XM_015278027, XM_015274385, XM_015297033, XM_015298038,
XM_015285499, XM_015273860, XM_015289805, XM_015297596, XM_015288654, XM_015281620, XM_015288648, XM_015300776, XM_015285654, XM_015297639, XM_015280179, XM_015296182, XM_015291440, XM_015298041, XM_015287631, XM_015276317, XM_015296714, XM_015295760, XM_015298033, XM_015295906, XM_015279848, XM_015285679, XM_015275946, XM_015295360, XM_015295365,
XM_015293210, XM_015278977, XM_015284294, XM_015278017, XM_417632, XM_015297817, XM_015292417, XM_015275131, XM_015277780, XM_015280178, XM_015291439, XM_015297661, XM_015295361, XM_004949174, XM_015290936, XM_015287084, XM_422773, XM_015280591, XM_015290922, XM_015297628, XM_015292547, XM_015293739, XM_015280177, XM_015288813, XM_004943818,
XM_015296170, XM_015294508, XM_015296167, XM_015284687, XM_015296171, XM_015294594, XM_015280483, XM_015290480, XM_004945340, XM_015293722, XM_015278976, XM_015281619, XM_004938334, XM_015284892, XM_015280166, XM_015279349, XM_015297602, XM_015280251, XM_004938750, XM_015281326, XM_015292237, XM_004948741, XM_015287106, XM_416996, XM_015293130,
XM_015293455, XM_015286882, XM_015290476, XM_015275285, XM_015278889, XM_015283950, XM_004935896, XM_015286890, XM_015281621, XM_004938482, XM_004938489, XM_015293332, XM_015293464, XM_015290301, XM_015278981, XM_015296376, XM_015298277, XM_015286886, XM_004947758, XM_004938488, XM_015278026, XM_004941236, XM_015278922, XM_004938282, XM_015300183,
XM_015280168, XM_004941447, XM_015280086, XM_015278680, XM_015280834, XM_015290302, XM_015282415, XM_015294227, XM_015279847, XM_015280829, XM_015277581, XM_015298040, XM_015278903, XM_004940072, XM_015293730, XM_015293770, XM_015280180, XM_015280708, XM_015293255, XM_004935194, XM_015283223, XM_015297598, XM_015274401, XM_015284849, XM_015288651,
XM_015295367, XM_015278020, XM_015298036, XM_015294228, XM_420778, XM_015289811, XM_015290241, XM_015278025, XM_015281453, XM_015279844, XM_015296176, XM_015278021, XM_015281666, XM_015289813, XM_004941239, XM_015278029, XM_015286888, XM_015278018, XM_015279006, XM_015276493, XM_015282166, XM_015287966, XM_015290935, XM_015283517, XM_004935191,
XM_015297573, XM_004945336, XM_015295759, XM_015289809, XM_015300180, XM_001233571, XM_015281325, XM_015291913, XM_015293915, XM_015273410, XM_015281451, XM_015276132, XM_015274382, XM_015283222, XM_015298037, XM_015301293, XM_015284847, XM_015294444, XM_015291436, XM_015296180, XM_015297607, XM_015284737, XM_004942686, XM_015274431, XM_015279351,
XM_015290924, XM_015276131, XM_015294509
